HPO Gene-Disease Associations
Organism: Homo sapiens
Source: Harmonizome
Phenotype-causing gene mutations of human phenotypes from disease knowledgebases

ABCC6, AGXT (intermittent claudication)
FGFR2, TWIST1 (duplication of phalanx of 3rd finger; This term applies if one or more of the phalanges of the 3rd finger are either partially duplicated, depending on severity leading to a broad or bifid appearance of the phalanges, or completely duplicated. (Human Phenotype Ontology, HP_0009959))
ATXN7, CHMP2B, FGF14, PANK2, PRRT2, VPS13A (orofacial dyskinesia)
COL3A1, TGFBR1, TGFBR2 (uterine rupture)
NAGA (white mater abnormalities in the posterior periventricular region)
CYBA, CYBB, NCF1, NCF2 (absence of bactericidal oxidative 'respiratory burst' in phagocytes)
BMP2, BMPR1B, GDF5 (triangular shaped middle phalanx of the 5th finger; Triangular shaped middle phalanx of the 5th (little) finger. A triangular or so called delta shaped phalanx is a typical result after a bracket epiphysis of the affected phalanx. (Human Phenotype Ontology, HP_0009182))
SOX10 (hypoplasia of the semicircular canal; Underdevelopment of the semicircular canal. (Human Phenotype Ontology, HP_0011382))
NOG, TFAP2B (symphalangism of middle phalanx of finger; Fusion of a middle phalanx of a finger with another bone. (Human Phenotype Ontology, HP_0009849))
USH1G (abnormality of the nasal skeleton; An abnormality of the nasal skeleton. (Human Phenotype Ontology, HP_0010937))
MLC1 (diffuse spongiform leukoencephalopathy)
MOCS1, MOCS2 (molybdenum cofactor deficiency; Absence of molybdenum cofactor(2-), a cofactor for enzymes including sulfite oxidase, xanthine oxidoreductase, and aldehyde oxidase. (Human Phenotype Ontology, HP_0003570))
VHL (cerebellar hemangioblastoma; A 'hemangioblastoma of the cerebellum. (Human Phenotype Ontology, HP_0006880))
GDF5 (abnormality of the proximal phalanx of the 2nd finger)
TREX1 (punctate vasculitis skin lesions)
NME1 (elevated urinary dopamine; An increased concentration of dopamine in the urine. (Human Phenotype Ontology, HP_0011979))
SALL4 (abnormality of ocular abduction; An abnormality involving the movement of the eye outwards. (Human Phenotype Ontology, HP_0011347))
PHEX (trapezoidal distal femoral condyles)
PMM2, STIM1, TTR, WFS1 (stroke-like episodes)
ALX3 (anterior basal encephalocele)
ACVR1, GLB1, INPPL1, LBR, PRKAR1A, SUMF1 (hypoplastic vertebral bodies)
LMX1B (disproportionate prominence of the femoral medial condyle)
COL2A1 (heberden's node; Bony swelling of the distal interphalangeal joint (DIP) associated with the formation of osteophytes (calcific spurs) of the articular (joint) cartilage thzat are visible radiographically. (Human Phenotype Ontology, HP_0012313))
ATP7B, FMR1, NDN, PDHX, SNRPN, SUCLG1 (poor motor coordination)
IL21R (chronic hepatitis due to cryptospridium infection)
UMPS (reduced orotidine 5-prime phosphate decarboxylase activity; An abnormal decrease in orotidine 5'-phosphate decarboxylase activity. (Human Phenotype Ontology, HP_0003267))
CRYAB, EPHA2, FOXE3, ITM2B, PITX3, ZBTB20 (posterior polar cataract; OMIM mapping confirmed by DO. [SN]. (Human Disease Ontology, DOID_0050537))
RPS6KA3 (hyperconvex fingernails; When viewed on end (with the finger tip pointing toward the examiner's eye) the curve of the fingernail forms a tighter curve of convexity. (Human Phenotype Ontology, HP_0001812))
TRPV4 (caudal appendage; The presence of a tail-like skin appendage located adjacent to the sacrum. (Human Phenotype Ontology, HP_0002825))
FGF10, FGFR2, FGFR3 (lacrimal gland aplasia; A congenital defect of development characterized by absence of the lacrimal gland. (Human Phenotype Ontology, HP_0007656))
